Organism: Drosophila melanogaster
Source: Alliance of Genome Resources disease annotations
Evidence codes: IEA electronic annotation

Associated genes (1):
- krz (kurtz): implicated via orthology, IEA based on SAG (Hsa)

Disease: Oguchi disease-1
A congenital stationary night blindness characterized by congenital static night blindness, a golden or gray-white discoloration of the fundus that disappears in the dark-adapted state and typically normal function of all other visual functions that has material basis in homozygous or compound heterozygous mutation in the SAG gene on chromosome 2q37.
Identifier: DOID:0110712
Synonyms: congenital stationary night blindness Oguchi type 1; CSNBO1
Parent terms: is a congenital stationary night blindness; is a autosomal recessive disease
